Organism: Homo sapiens
Source: Enrichr library Virus-Host PPI P-HIPSTer 2020
Set type: human proteins that interact, or are predicted to interact, with a virus or viral protein
Resource: http://phipster.org/

Genes (12):
YWHAB YWHAZ GRB2 STAT3 ARHGEF4 STAT1 YWHAE YWHAQ YWHAH YWHAG SFN SRC

Set: Human rhinovirus A33 2A
